Organism: Homo sapiens
Source: miEAA, GO Annotations indirect mature

microRNAs (846):
hsa-let-7a-5p, hsa-let-7b-5p, hsa-let-7c-5p, hsa-let-7d-3p, hsa-let-7d-5p, hsa-let-7e-3p, hsa-let-7e-5p, hsa-let-7f-5p, hsa-let-7g-5p, hsa-let-7i-5p, hsa-miR-1-3p, hsa-miR-100-5p, hsa-miR-101-3p, hsa-miR-103a-3p, hsa-miR-105-3p, hsa-miR-106a-3p, hsa-miR-106a-5p, hsa-miR-106b-5p, hsa-miR-107, hsa-miR-10a-3p, hsa-miR-10a-5p, hsa-miR-10b-3p, hsa-miR-10b-5p, hsa-miR-1184, hsa-miR-1193,
hsa-miR-1205, hsa-miR-1207-3p, hsa-miR-1207-5p, hsa-miR-122-5p, hsa-miR-1224-3p, hsa-miR-1225-3p, hsa-miR-1227-3p, hsa-miR-1227-5p, hsa-miR-1228-3p, hsa-miR-122b-5p, hsa-miR-1233-3p, hsa-miR-1234-3p, hsa-miR-1237-5p, hsa-miR-124-3p, hsa-miR-1244, hsa-miR-1245a, hsa-miR-1245b-3p, hsa-miR-1247-3p, hsa-miR-1252-3p, hsa-miR-1258, hsa-miR-125a-5p, hsa-miR-125b-5p, hsa-miR-1260b, hsa-miR-1266-5p, hsa-miR-1267,
hsa-miR-1270, hsa-miR-1273c, hsa-miR-1273h-5p, hsa-miR-1275, hsa-miR-128-1-5p, hsa-miR-128-2-5p, hsa-miR-128-3p, hsa-miR-1285-3p, hsa-miR-1288-5p, hsa-miR-1289, hsa-miR-129-5p, hsa-miR-1290, hsa-miR-1291, hsa-miR-1293, hsa-miR-1295a, hsa-miR-1295b-3p, hsa-miR-1296-5p, hsa-miR-1297, hsa-miR-1301-3p, hsa-miR-1304-3p, hsa-miR-1306-5p, hsa-miR-1307-3p, hsa-miR-130a-3p, hsa-miR-130b-3p, hsa-miR-132-3p,
hsa-miR-133a-5p, hsa-miR-134-3p, hsa-miR-1343-5p, hsa-miR-138-1-3p, hsa-miR-138-2-3p, hsa-miR-140-3p, hsa-miR-140-5p, hsa-miR-142-3p, hsa-miR-142-5p, hsa-miR-143-3p, hsa-miR-144-3p, hsa-miR-1468-3p, hsa-miR-1470, hsa-miR-148a-3p, hsa-miR-149-3p, hsa-miR-149-5p, hsa-miR-150-3p, hsa-miR-150-5p, hsa-miR-151a-3p, hsa-miR-153-3p, hsa-miR-155-5p, hsa-miR-1587, hsa-miR-15a-3p, hsa-miR-15a-5p, hsa-miR-15b-5p,
hsa-miR-16-1-3p, hsa-miR-16-5p, hsa-miR-17-3p, hsa-miR-17-5p, hsa-miR-181a-3p, hsa-miR-181a-5p, hsa-miR-181b-5p, hsa-miR-181c-5p, hsa-miR-181d-5p, hsa-miR-1827, hsa-miR-186-3p, hsa-miR-186-5p, hsa-miR-187-5p, hsa-miR-1908-5p, hsa-miR-190a-5p, hsa-miR-190b-5p, hsa-miR-1910-3p, hsa-miR-1914-5p, hsa-miR-1915-3p, hsa-miR-192-3p, hsa-miR-192-5p, hsa-miR-193b-3p, hsa-miR-194-5p, hsa-miR-195-5p, hsa-miR-196a-5p,
hsa-miR-197-3p, hsa-miR-1976, hsa-miR-198, hsa-miR-199a-3p, hsa-miR-199b-3p, hsa-miR-19a-3p, hsa-miR-200a-3p, hsa-miR-200c-5p, hsa-miR-203a-5p, hsa-miR-203b-3p, hsa-miR-203b-5p, hsa-miR-204-3p, hsa-miR-205-3p, hsa-miR-2052, hsa-miR-2054, hsa-miR-208a-5p, hsa-miR-208b-5p, hsa-miR-20a-5p, hsa-miR-20b-3p, hsa-miR-20b-5p, hsa-miR-21-5p, hsa-miR-211-3p, hsa-miR-2110, hsa-miR-2114-5p, hsa-miR-2115-5p,
hsa-miR-212-3p, hsa-miR-212-5p, hsa-miR-215-3p, hsa-miR-215-5p, hsa-miR-216a-3p, hsa-miR-216b-5p, hsa-miR-218-5p, hsa-miR-219a-5p, hsa-miR-219b-3p, hsa-miR-221-3p, hsa-miR-222-3p, hsa-miR-222-5p, hsa-miR-224-5p, hsa-miR-2278, hsa-miR-2355-5p, hsa-miR-24-3p, hsa-miR-2467-3p, hsa-miR-25-3p, hsa-miR-25-5p, hsa-miR-2681-5p, hsa-miR-2682-5p, hsa-miR-26a-1-3p, hsa-miR-26a-2-3p, hsa-miR-26a-5p, hsa-miR-26b-5p,
hsa-miR-27a-3p, hsa-miR-27b-3p, hsa-miR-27b-5p, hsa-miR-298, hsa-miR-29a-5p, hsa-miR-29c-3p, hsa-miR-301a-3p, hsa-miR-301b-3p, hsa-miR-302a-3p, hsa-miR-302a-5p, hsa-miR-302b-3p, hsa-miR-302c-3p, hsa-miR-302d-3p, hsa-miR-302e, hsa-miR-302f, hsa-miR-3064-3p, hsa-miR-30a-3p, hsa-miR-30a-5p, hsa-miR-30b-3p, hsa-miR-30b-5p, hsa-miR-30c-1-3p, hsa-miR-30c-2-3p, hsa-miR-30c-5p, hsa-miR-30d-3p, hsa-miR-30d-5p,
hsa-miR-30e-3p, hsa-miR-30e-5p, hsa-miR-3121-5p, hsa-miR-3122, hsa-miR-3125, hsa-miR-3129-5p, hsa-miR-3130-3p, hsa-miR-3133, hsa-miR-3135b, hsa-miR-3136-3p, hsa-miR-3136-5p, hsa-miR-3140-5p, hsa-miR-3150a-3p, hsa-miR-3150b-3p, hsa-miR-3153, hsa-miR-3158-5p, hsa-miR-3163, hsa-miR-3170, hsa-miR-3173-3p, hsa-miR-3174, hsa-miR-3175, hsa-miR-3176, hsa-miR-3177-5p, hsa-miR-3178, hsa-miR-3180,
hsa-miR-3180-3p, hsa-miR-3182, hsa-miR-3184-3p, hsa-miR-3186-5p, hsa-miR-3187-3p, hsa-miR-3187-5p, hsa-miR-3190-5p, hsa-miR-3192-3p, hsa-miR-3192-5p, hsa-miR-3196, hsa-miR-3198, hsa-miR-3199, hsa-miR-32-5p, hsa-miR-320a-3p, hsa-miR-323a-3p, hsa-miR-324-3p, hsa-miR-326, hsa-miR-328-3p, hsa-miR-330-5p, hsa-miR-331-3p, hsa-miR-331-5p, hsa-miR-335-3p, hsa-miR-335-5p, hsa-miR-340-5p, hsa-miR-342-3p,
hsa-miR-342-5p, hsa-miR-345-3p, hsa-miR-34a-5p, hsa-miR-34b-3p, hsa-miR-34b-5p, hsa-miR-34c-3p, hsa-miR-3529-3p, hsa-miR-3606-3p, hsa-miR-3609, hsa-miR-3611, hsa-miR-3612, hsa-miR-3613-3p, hsa-miR-3614-5p, hsa-miR-3616-5p, hsa-miR-3620-5p, hsa-miR-3622a-3p, hsa-miR-3622a-5p, hsa-miR-363-3p, hsa-miR-363-5p, hsa-miR-3646, hsa-miR-3648, hsa-miR-3652, hsa-miR-3658, hsa-miR-3659, hsa-miR-365a-5p,
hsa-miR-365b-5p, hsa-miR-3662, hsa-miR-3663-3p, hsa-miR-3663-5p, hsa-miR-3664-3p, hsa-miR-3664-5p, hsa-miR-3666, hsa-miR-367-3p, hsa-miR-367-5p, hsa-miR-3675-3p, hsa-miR-3679-3p, hsa-miR-3681-3p, hsa-miR-3683, hsa-miR-3689a-3p, hsa-miR-3689b-3p, hsa-miR-3689c, hsa-miR-3689d, hsa-miR-3691-3p, hsa-miR-3692-3p, hsa-miR-3714, hsa-miR-371a-5p, hsa-miR-371b-5p, hsa-miR-372-3p, hsa-miR-372-5p, hsa-miR-373-3p,
hsa-miR-373-5p, hsa-miR-375-3p, hsa-miR-376a-2-5p, hsa-miR-377-3p, hsa-miR-378a-3p, hsa-miR-378a-5p, hsa-miR-382-5p, hsa-miR-383-3p, hsa-miR-383-5p, hsa-miR-3913-5p, hsa-miR-3916, hsa-miR-3919, hsa-miR-3920, hsa-miR-3922-3p, hsa-miR-3926, hsa-miR-3927-3p, hsa-miR-3929, hsa-miR-3934-5p, hsa-miR-3935, hsa-miR-3944-5p, hsa-miR-3973, hsa-miR-412-3p, hsa-miR-412-5p, hsa-miR-421, hsa-miR-423-3p,
hsa-miR-424-5p, hsa-miR-4252, hsa-miR-4255, hsa-miR-4257, hsa-miR-4259, hsa-miR-4260, hsa-miR-4269, hsa-miR-4270, hsa-miR-4271, hsa-miR-4279, hsa-miR-4282, hsa-miR-4284, hsa-miR-4286, hsa-miR-4289, hsa-miR-4290, hsa-miR-4293, hsa-miR-4294, hsa-miR-4295, hsa-miR-4302, hsa-miR-4305, hsa-miR-4308, hsa-miR-4309, hsa-miR-4314, hsa-miR-4319, hsa-miR-432-3p,
hsa-miR-4320, hsa-miR-4325, hsa-miR-4327, hsa-miR-4328, hsa-miR-4330, hsa-miR-4418, hsa-miR-4422, hsa-miR-4423-3p, hsa-miR-4423-5p, hsa-miR-4424, hsa-miR-4427, hsa-miR-4428, hsa-miR-4430, hsa-miR-4433a-3p, hsa-miR-4433a-5p, hsa-miR-4433b-5p, hsa-miR-4434, hsa-miR-4435, hsa-miR-4438, hsa-miR-4439, hsa-miR-4441, hsa-miR-4445-5p, hsa-miR-4446-5p, hsa-miR-4447, hsa-miR-4449,
hsa-miR-4454, hsa-miR-4457, hsa-miR-4458, hsa-miR-4460, hsa-miR-4465, hsa-miR-4468, hsa-miR-4469, hsa-miR-4472, hsa-miR-4474-3p, hsa-miR-4477a, hsa-miR-4478, hsa-miR-4482-3p, hsa-miR-4483, hsa-miR-4485-5p, hsa-miR-4486, hsa-miR-4487, hsa-miR-4488, hsa-miR-4492, hsa-miR-4494, hsa-miR-4498, hsa-miR-449b-3p, hsa-miR-449c-5p, hsa-miR-4500, hsa-miR-4501, hsa-miR-4505,
hsa-miR-4508, hsa-miR-450a-1-3p, hsa-miR-450b-5p, hsa-miR-4510, hsa-miR-4513, hsa-miR-4514, hsa-miR-4516, hsa-miR-4518, hsa-miR-452-3p, hsa-miR-452-5p, hsa-miR-4525, hsa-miR-4527, hsa-miR-4531, hsa-miR-4534, hsa-miR-4537, hsa-miR-454-3p, hsa-miR-4635, hsa-miR-4638-5p, hsa-miR-4639-3p, hsa-miR-4645-5p, hsa-miR-4646-5p, hsa-miR-4649-3p, hsa-miR-4650-3p, hsa-miR-4651, hsa-miR-4656,
hsa-miR-4658, hsa-miR-4661-3p, hsa-miR-4662a-5p, hsa-miR-4664-5p, hsa-miR-4665-5p, hsa-miR-4667-3p, hsa-miR-4667-5p, hsa-miR-4668-3p, hsa-miR-4668-5p, hsa-miR-4673, hsa-miR-4675, hsa-miR-4676-3p, hsa-miR-4684-5p, hsa-miR-4687-5p, hsa-miR-4691-5p, hsa-miR-4692, hsa-miR-4695-5p, hsa-miR-4697-5p, hsa-miR-4698, hsa-miR-4700-3p, hsa-miR-4700-5p, hsa-miR-4701-5p, hsa-miR-4705, hsa-miR-4706, hsa-miR-4708-5p,
hsa-miR-4709-5p, hsa-miR-4710, hsa-miR-4712-3p, hsa-miR-4712-5p, hsa-miR-4715-3p, hsa-miR-4716-5p, hsa-miR-4717-5p, hsa-miR-4722-3p, hsa-miR-4722-5p, hsa-miR-4723-5p, hsa-miR-4725-3p, hsa-miR-4726-3p, hsa-miR-4727-3p, hsa-miR-4728-5p, hsa-miR-4731-3p, hsa-miR-4731-5p, hsa-miR-4732-3p, hsa-miR-4733-5p, hsa-miR-4740-3p, hsa-miR-4741, hsa-miR-4744, hsa-miR-4749-5p, hsa-miR-4755-3p, hsa-miR-4756-3p, hsa-miR-4760-3p,
hsa-miR-4762-3p, hsa-miR-4763-3p, hsa-miR-4764-5p, hsa-miR-4768-3p, hsa-miR-4768-5p, hsa-miR-4770, hsa-miR-4772-3p, hsa-miR-4773, hsa-miR-4774-5p, hsa-miR-4777-5p, hsa-miR-4778-5p, hsa-miR-4781-3p, hsa-miR-4782-3p, hsa-miR-4784, hsa-miR-4786-5p, hsa-miR-4793-3p, hsa-miR-4795-5p, hsa-miR-4796-3p, hsa-miR-4797-5p, hsa-miR-4799-5p, hsa-miR-4801, hsa-miR-4802-3p, hsa-miR-484, hsa-miR-485-3p, hsa-miR-485-5p,
hsa-miR-487a-5p, hsa-miR-487b-5p, hsa-miR-491-5p, hsa-miR-493-3p, hsa-miR-495-5p, hsa-miR-497-5p, hsa-miR-498-5p, hsa-miR-4999-3p, hsa-miR-5000-5p, hsa-miR-5001-5p, hsa-miR-5008-5p, hsa-miR-500b-3p, hsa-miR-5010-5p, hsa-miR-504-3p, hsa-miR-504-5p, hsa-miR-5047, hsa-miR-508-3p, hsa-miR-508-5p, hsa-miR-5089-3p, hsa-miR-5089-5p, hsa-miR-509-3-5p, hsa-miR-509-5p, hsa-miR-510-3p, hsa-miR-510-5p, hsa-miR-512-3p,
hsa-miR-512-5p, hsa-miR-513a-3p, hsa-miR-513b-3p, hsa-miR-513c-3p, hsa-miR-513c-5p, hsa-miR-514a-5p, hsa-miR-514b-5p, hsa-miR-516a-3p, hsa-miR-516b-3p, hsa-miR-5186, hsa-miR-5189-3p, hsa-miR-5189-5p, hsa-miR-518a-5p, hsa-miR-518d-5p, hsa-miR-518e-5p, hsa-miR-518f-5p, hsa-miR-5197-3p, hsa-miR-519a-3p, hsa-miR-519a-5p, hsa-miR-519b-3p, hsa-miR-519b-5p, hsa-miR-519c-3p, hsa-miR-519c-5p, hsa-miR-519d-3p, hsa-miR-520a-3p,
hsa-miR-520a-5p, hsa-miR-520b-3p, hsa-miR-520c-3p, hsa-miR-520c-5p, hsa-miR-520d-3p, hsa-miR-520e-3p, hsa-miR-520f-5p, hsa-miR-520g-3p, hsa-miR-520h, hsa-miR-522-5p, hsa-miR-523-5p, hsa-miR-525-5p, hsa-miR-526a-5p, hsa-miR-526b-3p, hsa-miR-526b-5p, hsa-miR-527, hsa-miR-532-3p, hsa-miR-539-3p, hsa-miR-541-3p, hsa-miR-544a, hsa-miR-548ad-3p, hsa-miR-548ah-5p, hsa-miR-548aj-5p, hsa-miR-548an, hsa-miR-548aw,
hsa-miR-548az-5p, hsa-miR-548c-3p, hsa-miR-548e-5p, hsa-miR-548f-5p, hsa-miR-548g-5p, hsa-miR-548l, hsa-miR-548s, hsa-miR-548t-5p, hsa-miR-548u, hsa-miR-548v, hsa-miR-548x-5p, hsa-miR-550a-3p, hsa-miR-552-3p, hsa-miR-556-3p, hsa-miR-556-5p, hsa-miR-5571-5p, hsa-miR-5572, hsa-miR-5579-5p, hsa-miR-5580-5p, hsa-miR-5582-5p, hsa-miR-5584-5p, hsa-miR-5585-3p, hsa-miR-5585-5p, hsa-miR-5586-5p, hsa-miR-5588-3p,
hsa-miR-5589-5p, hsa-miR-5590-3p, hsa-miR-562, hsa-miR-5681a, hsa-miR-5681b, hsa-miR-5683, hsa-miR-5692a, hsa-miR-5694, hsa-miR-5695, hsa-miR-5697, hsa-miR-5698, hsa-miR-5701, hsa-miR-5702, hsa-miR-5703, hsa-miR-5704, hsa-miR-5705, hsa-miR-573, hsa-miR-574-5p, hsa-miR-577, hsa-miR-578, hsa-miR-5787, hsa-miR-587, hsa-miR-588, hsa-miR-589-3p, hsa-miR-593-5p,
hsa-miR-597-3p, hsa-miR-600, hsa-miR-604, hsa-miR-605-5p, hsa-miR-608, hsa-miR-6083, hsa-miR-6084, hsa-miR-6088, hsa-miR-612, hsa-miR-6127, hsa-miR-6129, hsa-miR-6130, hsa-miR-6131, hsa-miR-6133, hsa-miR-615-3p, hsa-miR-616-5p, hsa-miR-619-5p, hsa-miR-620, hsa-miR-625-3p, hsa-miR-625-5p, hsa-miR-627-3p, hsa-miR-633, hsa-miR-636, hsa-miR-640, hsa-miR-646,
hsa-miR-647, hsa-miR-649, hsa-miR-6499-3p, hsa-miR-650, hsa-miR-6500-3p, hsa-miR-6501-3p, hsa-miR-6501-5p, hsa-miR-6502-3p, hsa-miR-6503-5p, hsa-miR-6504-3p, hsa-miR-6506-5p, hsa-miR-6507-3p, hsa-miR-6509-5p, hsa-miR-651-3p, hsa-miR-6511a-5p, hsa-miR-6512-3p, hsa-miR-6513-3p, hsa-miR-6513-5p, hsa-miR-6514-5p, hsa-miR-6515-3p, hsa-miR-652-3p, hsa-miR-656-5p, hsa-miR-660-3p, hsa-miR-661, hsa-miR-663a,
hsa-miR-663b, hsa-miR-664a-3p, hsa-miR-665, hsa-miR-670-5p, hsa-miR-671-5p, hsa-miR-6715b-5p, hsa-miR-6718-5p, hsa-miR-6720-5p, hsa-miR-6721-5p, hsa-miR-6727-3p, hsa-miR-6728-3p, hsa-miR-6731-3p, hsa-miR-6731-5p, hsa-miR-6733-5p, hsa-miR-6735-3p, hsa-miR-6737-5p, hsa-miR-6739-5p, hsa-miR-6745, hsa-miR-6747-3p, hsa-miR-6747-5p, hsa-miR-6749-3p, hsa-miR-6750-5p, hsa-miR-6751-5p, hsa-miR-6753-3p, hsa-miR-6753-5p,
hsa-miR-6754-5p, hsa-miR-6756-5p, hsa-miR-6757-5p, hsa-miR-6760-3p, hsa-miR-6760-5p, hsa-miR-6762-3p, hsa-miR-6762-5p, hsa-miR-6763-5p, hsa-miR-6764-5p, hsa-miR-6766-3p, hsa-miR-6766-5p, hsa-miR-6767-3p, hsa-miR-6773-3p, hsa-miR-6775-3p, hsa-miR-6776-5p, hsa-miR-6778-3p, hsa-miR-6779-5p, hsa-miR-6780a-3p, hsa-miR-6780a-5p, hsa-miR-6780b-3p, hsa-miR-6780b-5p, hsa-miR-6785-5p, hsa-miR-6787-3p, hsa-miR-6787-5p, hsa-miR-6788-5p,
hsa-miR-6790-3p, hsa-miR-6790-5p, hsa-miR-6791-3p, hsa-miR-6792-3p, hsa-miR-6794-3p, hsa-miR-6799-5p, hsa-miR-6802-3p, hsa-miR-6803-5p, hsa-miR-6804-5p, hsa-miR-6806-5p, hsa-miR-6807-5p, hsa-miR-6808-5p, hsa-miR-6809-3p, hsa-miR-6811-3p, hsa-miR-6812-5p, hsa-miR-6814-5p, hsa-miR-6816-5p, hsa-miR-6817-3p, hsa-miR-6819-5p, hsa-miR-6821-3p, hsa-miR-6822-5p, hsa-miR-6825-5p, hsa-miR-6827-5p, hsa-miR-6829-3p, hsa-miR-6829-5p,
hsa-miR-6831-5p, hsa-miR-6833-3p, hsa-miR-6834-3p, hsa-miR-6838-5p, hsa-miR-6840-3p, hsa-miR-6843-3p, hsa-miR-6844, hsa-miR-6845-5p, hsa-miR-6846-5p, hsa-miR-6848-3p, hsa-miR-6848-5p, hsa-miR-6849-3p, hsa-miR-6851-3p, hsa-miR-6851-5p, hsa-miR-6852-5p, hsa-miR-6855-3p, hsa-miR-6855-5p, hsa-miR-6856-3p, hsa-miR-6857-3p, hsa-miR-6859-5p, hsa-miR-6860, hsa-miR-6869-3p, hsa-miR-6870-5p, hsa-miR-6872-3p, hsa-miR-6873-3p,
hsa-miR-6873-5p, hsa-miR-6874-5p, hsa-miR-6879-3p, hsa-miR-6881-3p, hsa-miR-6883-5p, hsa-miR-6884-3p, hsa-miR-6884-5p, hsa-miR-6891-5p, hsa-miR-6893-5p, hsa-miR-7-5p, hsa-miR-7106-5p, hsa-miR-7107-3p, hsa-miR-7107-5p, hsa-miR-7108-5p, hsa-miR-7109-5p, hsa-miR-7110-3p, hsa-miR-7111-3p, hsa-miR-7111-5p, hsa-miR-7113-5p, hsa-miR-7114-5p, hsa-miR-7151-3p, hsa-miR-7153-3p, hsa-miR-7155-3p, hsa-miR-7156-3p, hsa-miR-7159-3p,
hsa-miR-7160-5p, hsa-miR-7161-5p, hsa-miR-7162-5p, hsa-miR-718, hsa-miR-744-3p, hsa-miR-762, hsa-miR-765, hsa-miR-766-3p, hsa-miR-767-5p, hsa-miR-769-3p, hsa-miR-770-5p, hsa-miR-7703, hsa-miR-7845-5p, hsa-miR-7854-3p, hsa-miR-7977, hsa-miR-802, hsa-miR-8052, hsa-miR-8055, hsa-miR-8062, hsa-miR-8069, hsa-miR-8079, hsa-miR-8082, hsa-miR-8085, hsa-miR-8087, hsa-miR-8089,
hsa-miR-8485, hsa-miR-877-3p, hsa-miR-877-5p, hsa-miR-887-5p, hsa-miR-892a, hsa-miR-892c-3p, hsa-miR-922, hsa-miR-92a-1-5p, hsa-miR-92a-2-5p, hsa-miR-92a-3p, hsa-miR-92b-3p, hsa-miR-93-5p, hsa-miR-934, hsa-miR-936, hsa-miR-939-3p, hsa-miR-939-5p, hsa-miR-940, hsa-miR-95-5p, hsa-miR-9500, hsa-miR-96-5p, hsa-miR-98-5p

microRNA set: cis-Golgi network (GO:0005801)
